GO term: RNA NAD+-cap (NAD+-forming) hydrolase activity
Species: Candida dubliniensis CD36
Database: Gene Ontology annotations
Description: Catalysis of the reaction: a 5'-end NAD+-phospho-ribonucleoside in mRNA + H2O = a 5'-end phospho-ribonucleoside in mRNA + H+ + NAD+.
Identifier: GO:0110152
Synonyms: RNA NAD-cap (NAD-forming) hydrolase activity
Parent terms: is a hydrolase activity, acting on acid anhydrides, in phosphorus-containing anhydrides; is a catalytic activity, acting on RNA
Aspect: molecular function
Evidence codes: IEA electronic annotation

Genes annotated directly (1):
- CD36_06370 (decapping nuclease): enables, IEA
